UBR4 (Homo sapiens): relations recorded in curated interaction databases

UBR4 interacts with A1BG (IntAct/BioGRID) [PMID 28514442, 33961781]; AAR2 (BioGRID) [PMID 26344197]; ABHD10 (BioGRID) [PMID 33961781]; ACE2 (BioGRID) [PMID 34709727, 35894122]; ACLY (BioGRID) [PMID 23932781, 27664236]; ACSM5 (IntAct/BioGRID) [PMID 28514442]; ADRA1A (IntAct/BioGRID) [PMID 28298427]; AGO2 (BioGRID) [PMID 25681748]; AGR2 (BioGRID) [PMID 30575818]; AGTR1 (IntAct/BioGRID) [PMID 28298427]; AKAP1 (BioGRID) [PMID 34079125]; AMOT (BioGRID) [PMID 34079125]; ANPEP (BioGRID) [PMID 34709727]; APOO (BioGRID) [PMID 32877691]; ARID4B (BioGRID) [PMID 35831314]; ARIH1 (BioGRID) [PMID 35831314]; ATP2A1 (BioGRID) [PMID 34079125]; AURKAIP1 (IntAct/BioGRID) [PMID 29568061]; AURKB (IntAct/BioGRID) [PMID 23443559, 32707033]; BAP1 (BioGRID) [PMID 35446349]; BCR (IntAct/BioGRID) [PMID 32707033]; BET1 (IntAct/BioGRID) [PMID 29568061]; BIRC2 (IntAct/BioGRID) [PMID 23524849]; BIRC3 (IntAct/BioGRID) [PMID 23524849]; BOD1L1 (BioGRID) [PMID 35831314].
UBR4 interacts with BRCA1 (BioGRID) [PMID 34591612]; BRD4 (BioGRID) [PMID 32416067, 33567268]; C1orf115 (BioGRID) [PMID 33961781]; C1orf87 (IntAct/BioGRID) [PMID 28514442]; CALM1 (BioGRID) [PMID 30111582, 35271311]; CALM2 (BioGRID) [PMID 30111582, 35271311]; CALM3 (BioGRID) [PMID 30111582, 35271311]; CAPN10 (BioGRID) [PMID 33961781]; CCNF (BioGRID) [PMID 36114006]; CCNG1 (IntAct/BioGRID) [PMID 28514442]; CD74 (IntAct/BioGRID) [PMID 30833792]; CD96 (BioGRID) [PMID 26186194]; CDCA5 (BioGRID) [PMID 31010829]; CDKN1A (BioGRID) [PMID 23443559]; CDRT15P3 (BioGRID) [PMID 33961781]; CEP250 (BioGRID) [PMID 23443559]; CEP57 (BioGRID) [PMID 23443559]; CFC1 (BioGRID) [PMID 26186194, 33961781]; CFTR (IntAct/BioGRID) [PMID 26618866, 29924966, 31324722, 36012204]; CHEK2 (IntAct/BioGRID) [PMID 23178491]; CHIA (IntAct/BioGRID) [PMID 26186194, 28514442, 33961781]; CIT (BioGRID) [PMID 31586073]; CLEC4D (BioGRID) [PMID 34709727]; CLEC4E (BioGRID) [PMID 34709727]; COPS5 (BioGRID) [PMID 35831314].
UBR4 interacts with COPZ1 (BioGRID) [PMID 35271311]; COX4I1 (BioGRID) [PMID 34079125]; CPNE5 (IntAct/BioGRID) [PMID 28514442]; CREM (BioGRID) [PMID 35227662]; CRYL1 (IntAct/BioGRID) [PMID 28514442]; CSAG1 (IntAct) [PMID 32761762]; CSAG2 (IntAct) [PMID 32761762]; CSAG3 (IntAct) [PMID 32761762]; CSHL1 (IntAct/BioGRID) [PMID 26186194, 28514442]; CSNK1D (IntAct/BioGRID) [PMID 32707033]; CST9 (IntAct/BioGRID) [PMID 26186194, 28514442]; CTSB (BioGRID) [PMID 34709727]; CTSL (BioGRID) [PMID 34709727]; CTSS (BioGRID) [PMID 34709727]; CUL3 (BioGRID) [PMID 35563538]; CUL4A (BioGRID) [PMID 32235678]; CYLD (BioGRID) [PMID 31067453]; DDRGK1 (BioGRID) [PMID 32807901]; DDX46 (BioGRID) [PMID 26344197]; DEFB125 (BioGRID) [PMID 33961781]; DISC1 (IntAct) [PMID 31413325]; DPF3 (BioGRID) [PMID 26582913]; DPP4 (BioGRID) [PMID 34709727]; DUSP19 (BioGRID) [PMID 28675297]; DUSP2 (BioGRID) [PMID 28675297].
UBR4 interacts with DYNC2I2 (IntAct/BioGRID) [PMID 28514442]; ECPAS (BioGRID) [PMID 22863883]; EDA (IntAct/BioGRID) [PMID 26186194, 28514442]; EFTUD2 (BioGRID) [PMID 22939629, 28515276, 35831314]; EGFL7 (BioGRID) [PMID 33961781]; EGFR (BioGRID) [PMID 24797263]; EGLN3 (BioGRID) [PMID 26972000]; EIF5B (BioGRID) [PMID 26344197]; ELFN2 (BioGRID) [PMID 33961781]; ELMO3 (BioGRID) [PMID 33961781]; ELP2 (BioGRID) [PMID 33961781]; EMID1 (BioGRID) [PMID 26186194, 33961781]; EMILIN1 (BioGRID) [PMID 33961781]; EPHA7 (IntAct/BioGRID) [PMID 35384245]; EPHB6 (IntAct/BioGRID) [PMID 35384245]; ERG (BioGRID) [PMID 27626314]; ERMAP (IntAct/BioGRID) [PMID 28514442]; ESR2 (BioGRID) [PMID 29509190]; EZH2 (BioGRID) [PMID 34564701]; FAF1 (IntAct/BioGRID) [PMID 18775313]; FAF2 (IntAct/BioGRID) [PMID 18775313]; FBXW5 (BioGRID) [PMID 33961781]; FBXW7 (BioGRID) [PMID 33658012]; FGFR2 (IntAct/BioGRID) [PMID 35384245]; FGFR4 (IntAct/BioGRID) [PMID 35384245].
UBR4 interacts with FLNB (BioGRID) [PMID 22863883]; FLT3 (IntAct/BioGRID) [PMID 35384245]; FOXK1 (IntAct/BioGRID) [PMID 25609649]; FOXK2 (IntAct/BioGRID) [PMID 25609649]; FSTL4 (IntAct/BioGRID) [PMID 28514442, 33961781]; FURIN (BioGRID) [PMID 34709727]; FUZ (IntAct/BioGRID) [PMID 28514442]; GML (IntAct/BioGRID) [PMID 28514442]; GNL1 (BioGRID) [PMID 35831314]; GOLGA1 (BioGRID) [PMID 34079125]; GOLGA2 (IntAct/BioGRID) [PMID 29568061, 34079125]; GRB2 (IntAct/BioGRID) [PMID 19380743]; GRWD1 (BioGRID) [PMID 29991511]; GTF2F1 (BioGRID) [PMID 35831314]; H3C1 (IntAct/BioGRID) [PMID 29568061]; H3C10 (IntAct/BioGRID) [PMID 29568061]; H3C11 (IntAct/BioGRID) [PMID 29568061]; H3C12 (IntAct/BioGRID) [PMID 29568061]; H3C2 (IntAct/BioGRID) [PMID 29568061]; H3C3 (IntAct/BioGRID) [PMID 29568061]; H3C4 (IntAct/BioGRID) [PMID 29568061]; H3C6 (IntAct/BioGRID) [PMID 29568061]; H3C7 (IntAct/BioGRID) [PMID 29568061]; H3C8 (IntAct/BioGRID) [PMID 29568061]; HADHA (BioGRID) [PMID 35831314].
UBR4 interacts with HDAC1 (BioGRID) [PMID 34709266]; HERC2 (BioGRID) [PMID 29511261]; HSPA13 (IntAct) [PMID 35914814]; HSPA1A (BioGRID) [PMID 33957083]; HSPA1B (BioGRID) [PMID 33957083]; HSPA7 (BioGRID) [PMID 33957083]; HSPA8 (IntAct/BioGRID) [PMID 29568061, 32687490]; HSPD1 (BioGRID) [PMID 22939629]; HYAL1 (IntAct/BioGRID) [PMID 28514442]; IFITM1 (BioGRID) [PMID 34709727]; IFITM3 (BioGRID) [PMID 34709727]; IFT88 (BioGRID) [PMID 35831314]; IMMP2L (IntAct/BioGRID) [PMID 31617661]; IMPDH2 (BioGRID) [PMID 34079125]; INSL5 (IntAct/BioGRID) [PMID 28514442]; INSYN1 (BioGRID) [PMID 33961781]; ITGA4 (BioGRID) [PMID 22623428]; KBTBD4 (BioGRID) [PMID 35379950]; KCMF1 (IntAct/BioGRID) [PMID 22863883, 25582440, 26186194, 26344197, 28514442, 29511261 and 2 more]; KDM1A (BioGRID) [PMID 34709266]; KIF21A (BioGRID) [PMID 35831314]; KIFBP (BioGRID) [PMID 35831314]; KPNB1 (BioGRID) [PMID 35831314]; KRT8 (BioGRID) [PMID 34079125]; LAMP1 (BioGRID) [PMID 34079125].
UBR4 interacts with LARP7 (BioGRID) [PMID 26725010]; LARS1 (BioGRID) [PMID 22863883]; LMBR1L (BioGRID) [PMID 31073040]; LRRK2 (IntAct) [PMID 31046837]; LY6G5C (BioGRID) [PMID 33961781]; LYPD6B (BioGRID) [PMID 33961781]; MAP1B (BioGRID) [PMID 35831314]; MCC (BioGRID) [PMID 33961781]; MCM2 (BioGRID) [PMID 25963833]; MCRS1 (IntAct/BioGRID) [PMID 17353931]; MET (IntAct/BioGRID) [PMID 35384245]; METTL2A (IntAct/BioGRID) [PMID 28514442, 33961781]; MFN2 (BioGRID) [PMID 32877691]; MIGA2 (IntAct/BioGRID) [PMID 28514442, 33961781]; MIOX (BioGRID) [PMID 33961781]; MOB3C (BioGRID) [PMID 37536630]; MOB4 (BioGRID) [PMID 22863883]; MOV10 (BioGRID) [PMID 22658674]; MRPS12 (BioGRID) [PMID 32877691]; MTNR1A (IntAct/BioGRID) [PMID 26514267]; MTNR1B (IntAct/BioGRID) [PMID 26514267]; MYC (BioGRID) [PMID 29467282]; MYO10 (BioGRID) [PMID 36861887]; NBR1 (BioGRID) [PMID 33545068]; NCK1 (IntAct/BioGRID) [PMID 26496610].
UBR4 interacts with NCL (BioGRID) [PMID 35831314]; NHLRC2 (BioGRID) [PMID 30397336]; NME3 (BioGRID) [PMID 33961781]; NR2C2 (BioGRID) [PMID 30463901]; NR3C1 (BioGRID) [PMID 31182584]; NRBP2 (IntAct/BioGRID) [PMID 32707033]; NRP1 (IntAct/BioGRID) [PMID 28514442, 33961781]; NT5C2 (BioGRID) [PMID 35831314]; NXF1 (BioGRID) [PMID 22658674]; P2RY6 (IntAct/BioGRID) [PMID 30833792]; PDGFRB (IntAct/BioGRID) [PMID 35384245]; PGRMC1 (BioGRID) [PMID 31067491]; PHF21A (BioGRID) [PMID 34709266]; PI4KA (IntAct/BioGRID) [PMID 28514442]; PIH1D1 (BioGRID) [PMID 28515276]; PIK3CA (IntAct) [PMID 34591642]; PLEKHA4 (BioGRID) [PMID 31091453]; PNPLA1 (IntAct/BioGRID) [PMID 26186194, 28514442]; POGLUT1 (BioGRID) [PMID 26186194]; POLR1G (BioGRID) [PMID 34079125]; POMC (IntAct/BioGRID) [PMID 28514442, 33961781]; POU5F1 (BioGRID) [PMID 26687479]; PPM1M (BioGRID) [PMID 33961781]; PRKD1 (IntAct/BioGRID) [PMID 31980649]; PRKN (BioGRID) [PMID 35256949, 35509820].
UBR4 interacts with PRMT1 (BioGRID) [PMID 34728620]; PRMT6 (BioGRID) [PMID 26186194]; PRNP (BioGRID) [PMID 36543142]; PRPF19 (BioGRID) [PMID 29395067]; PRPF40A (IntAct/BioGRID) [PMID 15231748]; PRPF8 (BioGRID) [PMID 35831314]; PSKH1 (IntAct/BioGRID) [PMID 32707033]; PSMB2 (BioGRID) [PMID 32723828]; PSMC5 (BioGRID) [PMID 22863883]; PSMC6 (BioGRID) [PMID 22863883]; PSMD13 (BioGRID) [PMID 22863883]; PSMD14 (BioGRID) [PMID 24743594]; PTPN14 (IntAct) [PMID 22810586]; PTX3 (BioGRID) [PMID 33961781]; RAB5A (BioGRID) [PMID 30111582]; RAD23A (BioGRID) [PMID 19013454]; RANGAP1 (BioGRID) [PMID 26344197]; RAP1B (IntAct/BioGRID) [PMID 26496610]; RAPSN (BioGRID) [PMID 33961781]; RB1 (BioGRID) [PMID 16214886]; RCOR1 (BioGRID) [PMID 34709266]; RIGI (BioGRID) [PMID 32513696]; RMND5A (BioGRID) [PMID 29911972]; RNF123 (BioGRID) [PMID 29676528]; RNF181 (BioGRID) [PMID 29511261].
UBR4 interacts with RPN2 (BioGRID) [PMID 36168628]; RPS19 (BioGRID) [PMID 35831314]; RPS6KL1 (IntAct/BioGRID) [PMID 32707033]; SARS2 (BioGRID) [PMID 33961781]; SART3 (BioGRID) [PMID 26344197]; SASS6 (IntAct/BioGRID) [PMID 26638075, 34079125]; SBNO1 (BioGRID) [PMID 26344197]; SCO1 (IntAct/BioGRID) [PMID 29568061]; SEM1 (IntAct/BioGRID) [PMID 24811749]; SERINC5 (BioGRID) [PMID 35474067]; SERPINH1 (IntAct/BioGRID) [PMID 30021884]; SETDB1 (BioGRID) [PMID 35831314]; SHMT2 (BioGRID) [PMID 22658674]; SIN3A (BioGRID) [PMID 35831314]; SIRT7 (BioGRID) [PMID 22586326]; SLC15A3 (IntAct/BioGRID) [PMID 30833792]; SLX1A (IntAct/BioGRID) [PMID 28514442]; SLX1B (IntAct/BioGRID) [PMID 28514442]; SNCA (BioGRID) [PMID 36634849]; SNRNP200 (BioGRID) [PMID 22939629, 35831314]; SOHLH1 (BioGRID) [PMID 33961781]; SOX2 (IntAct/BioGRID) [PMID 23667531]; SPATA1 (BioGRID) [PMID 26186194]; SPG11 (IntAct); SPRED1 (IntAct) [PMID 32814053].
UBR4 interacts with SRGN (IntAct/BioGRID) [PMID 21900206]; SRPK2 (BioGRID) [PMID 26167880]; SRSF4 (BioGRID) [PMID 35831314]; STAT2 (BioGRID) [PMID 23555265]; STAU1 (BioGRID) [PMID 30948266]; STIP1 (BioGRID) [PMID 33239621]; STK32C (IntAct/BioGRID) [PMID 32707033, 33961781]; STK38 (IntAct/BioGRID) [PMID 32707033]; STX11 (IntAct/BioGRID) [PMID 28514442]; SUMO2 (BioGRID) [PMID 32786267]; SUPT5H (BioGRID) [PMID 35831314]; TAL1 (IntAct/BioGRID) [PMID 35140242]; TBC1D32 (BioGRID) [PMID 32060556]; TES (BioGRID) [PMID 28378594]; TFDP3 (IntAct/BioGRID) [PMID 26186194, 28514442, 33961781]; TFRC (BioGRID) [PMID 34709727]; TGOLN2 (IntAct/BioGRID) [PMID 29568061]; TIMP3 (BioGRID) [PMID 33961781]; TIPARP (BioGRID) [PMID 35439318]; TMPRSS11B (BioGRID) [PMID 34709727]; TMPRSS2 (BioGRID) [PMID 34709727]; TNPO1 (BioGRID) [PMID 35831314]; TOP3B (BioGRID) [PMID 34709727, 35748872]; TP53 (BioGRID) [PMID 23443559]; TPGS2 (IntAct/BioGRID) [PMID 28514442].
UBR4 interacts with TPTE (IntAct/BioGRID) [PMID 28330616]; TRGV3 (BioGRID) [PMID 33961781]; TRIM28 (BioGRID) [PMID 29955894]; TRIM67 (BioGRID) [PMID 36215168]; TTC3 (IntAct) [PMID 35914814]; TUBB4B (BioGRID) [PMID 35831314]; TUBGCP3 (BioGRID) [PMID 23443559]; TXNIP (BioGRID) [PMID 29378950]; U2SURP (BioGRID) [PMID 35831314]; UBC (BioGRID) [PMID 16196087, 17550899, 23314748]; UBE2A (IntAct/BioGRID) [PMID 19549727, 25582440]; UBE2B (IntAct/BioGRID) [PMID 19549727, 25582440]; UBE2D2 (BioGRID) [PMID 29643511]; UBE2L3 (BioGRID) [PMID 29643511]; UBXN1 (IntAct/BioGRID) [PMID 18775313]; UBXN7 (IntAct/BioGRID) [PMID 18775313]; UHMK1 (IntAct/BioGRID) [PMID 32707033]; UNC93B1 (IntAct/BioGRID) [PMID 30833792]; UPP1 (BioGRID) [PMID 33961781]; USF1 (IntAct/BioGRID) [PMID 26496610]; USP9X (BioGRID) [PMID 22939629, 35831314]; VARS1 (BioGRID) [PMID 35831314]; VASP (BioGRID) [PMID 34079125]; VCAM1 (IntAct/BioGRID) [PMID 19738201, 22623428]; VCP (IntAct/BioGRID) [PMID 18775313, 23383273, 23443559].
UBR4 interacts with VEGFD (IntAct/BioGRID) [PMID 26186194, 28514442, 33961781]; VIM (BioGRID) [PMID 22939629]; VIRMA (BioGRID) [PMID 29507755]; VWA5A (IntAct/BioGRID) [PMID 28514442]; WASHC2A (BioGRID) [PMID 35831314]; WBP11 (BioGRID) [PMID 35831314]; WDR5 (BioGRID) [PMID 33022573]; XRCC3 (IntAct/BioGRID) [PMID 26496610]; ZBED10P (BioGRID) [PMID 33961781]; ZDHHC5 (IntAct) [PMID 31402609]; ZEB1 (BioGRID) [PMID 22939629]; ZHX1-C8orf76 (BioGRID) [PMID 33961781]; ZNHIT2 (BioGRID) [PMID 28561026]; ZRANB1 (BioGRID) [PMID 33853758, 35944360]; ZUP1 (BioGRID) [PMID 29563501].
UBR4 is in a complex with KCMF1 (CORUM) [PMID 25582440]; UBE2A (CORUM) [PMID 25582440].